Gene list: Skin Pigmentation
Species: Homo sapiens
Database: Harmonizome dataset DisGeNET Gene-Phenotype Associations
Description: Coloration of the skin. (Experimental Factor Ontology, EFO_0003784)
Link: https://www.disgenet.org/browser/0/1/0/C0037290
Set type: phenotype
Association: gene-phenotype associations curated from genetic association studies
Measurement: genetic association by data aggregation from genome-wide association and other genetic association studies

Genes (23):
ATP8B4 CEP152 CTXN2 DEF8 DUT FANCA GNG2 HERC2 IRF4 MC1R MYEF2 OCA2 PROZ PRTFDC1 RALY SEMA6D SHC4 SLC12A1 SLC24A5 SLC45A2 SLFN12L SPATA33 TYR
